# I-SMAD binding (GO:0070411)

Organism: Rattus norvegicus
Source: miEAA, GO Annotations indirect mature

microRNAs (5):
- rno-miR-146a-5p
- rno-miR-200a-3p
- rno-miR-21-5p
- rno-miR-29a-3p
- rno-miR-503-5p
